GO term: intracellular sphingolipid homeostasis
Species: Macaca mulatta
Database: Gene Ontology annotations
Description: A homeostatic process involved in the maintenance of a steady state level of sphingolipids within a cell.
Identifier: GO:0090156
Synonyms: cellular sphingolipid homeostasis
Parent terms: is a intracellular chemical homeostasis; is a lipid homeostasis
Aspect: biological process
Evidence codes: IBA biological aspect of ancestor; IEA electronic annotation

Genes annotated directly (2):
- RTN4 (reticulon 4): involved in, IEA
- ABCA2 (ATP binding cassette subfamily A member 2): involved in, IEA

Genes annotated directly: involved in, IBA (4):
- ORMDL3 (ORMDL sphingolipid biosynthesis regulator 3)
- ORMDL1 (ORMDL sphingolipid biosynthesis regulator 1)
- ORMDL2 (ORMDL sphingolipid biosynthesis regulator 2)
- A0A5F8AIJ6
